# Mucopolysacchariduria

Organism: Homo sapiens
Source: Human Phenotype Ontology gene annotations

Excessive amounts of mucopolysaccharide in the urine.

Genes with this phenotype in their diseases (7):
- FUCA1 (alpha-L-fucosidase 1): Fucosidosis (ORPHA:349, very frequent)
- GNPTAB (N-acetylglucosamine-1-phosphate transferase subunits alpha and beta): mucolipidosis type III, alpha/beta (OMIM:252600, 1/10); mucolipidosis type II (OMIM:252500)
- GUSB (glucuronidase beta): Mucopolysaccharidosis type 7 (ORPHA:584, frequent)
- IDUA (alpha-L-iduronidase): Scheie syndrome (ORPHA:93474, very frequent); Hurler syndrome (ORPHA:93473, very frequent)
- PIK3C2A (phosphatidylinositol-4-phosphate 3-kinase catalytic subunit type 2 alpha): oculocerebrodental syndrome (OMIM:618440, 3/3)
- RMRP (RNA component of mitochondrial RNA processing endoribonuclease): Cartilage-hair hypoplasia (ORPHA:175, frequent)
- SUMF1 (sulfatase modifying factor 1): Multiple sulfatase deficiency (ORPHA:585, very frequent); mucosulfatidosis (OMIM:272200)

Genes in whose patients this phenotype was looked for and not seen (3):
- TRPV4 (transient receptor potential cation channel subfamily V member 4): spondyloepiphyseal dysplasia Maroteaux type (OMIM:184095, 0/2)
- SLC35C1 (solute carrier family 35 member C1): leukocyte adhesion deficiency type II (OMIM:266265, 0/2)
- GNPTG (N-acetylglucosamine-1-phosphate transferase subunit gamma): GNPTG-mucolipidosis (OMIM:252605, 0/3)

Further genes annotated to more specific terms (12):
SGSH, ARSB, GNS, GALNS, IDS, HGSNAT, NGLY1, ARSK, GLB1, NAGLU, COL2A1, VPS33A

Identifier: HP:0008155
Parent terms: is a Urinary glycosaminoglycan excretion
Child terms with annotated genes: Heparan sulfate excretion in urine (9); Dermatan sulfate excretion in urine (5); Keratan sulfate excretion in urine (5); Chondroitin sulfate excretion in urine (3)
